PSMD1 (Homo sapiens): relations recorded in curated interaction databases

PSMD1 interacts with ABCC6 (BioGRID) [PMID 29704455]; ABCE1 (BioGRID) [PMID 25659154]; ABRAXAS2 (IntAct) [PMID 19214193]; ACACA (BioGRID) [PMID 35831314]; ACBD3 (BioGRID) [PMID 35831314]; ACBD5 (BioGRID) [PMID 34079125]; ACIN1 (BioGRID) [PMID 35831314]; ACOT7 (BioGRID) [PMID 35008187]; ACTR1A (BioGRID) [PMID 22939629, 34079125]; ADRM1 (IntAct/BioGRID) [PMID 16990800, 19781552, 22863883, 26186194, 26344197, 26466095 and 9 more]; AFDN (BioGRID) [PMID 34079125]; AGR2 (BioGRID) [PMID 30575818]; AIFM1 (BioGRID) [PMID 33961781]; AIMP2 (BioGRID) [PMID 31792442]; AKIRIN2 (BioGRID) [PMID 34711951]; ALDH1L1 (BioGRID) [PMID 29979702]; ALPK3 (IntAct/BioGRID) [PMID 30021884]; AP2B1 (BioGRID) [PMID 34079125]; APC (IntAct/BioGRID) [PMID 20936779]; AR (BioGRID) [PMID 32814769]; ARHGAP24 (BioGRID) [PMID 36168627]; ARMC5 (BioGRID) [PMID 35687106]; ASAH1 (BioGRID) [PMID 35831314]; ATXN3 (BioGRID) [PMID 30455355]; B3GAT1 (BioGRID) [PMID 34079125].
PSMD1 interacts with BABAM1 (IntAct) [PMID 19214193]; BAG1 (BioGRID) [PMID 10671488, 33961781]; BAP1 (BioGRID) [PMID 35446349]; BCAP31 (BioGRID) [PMID 34079125]; BCAR3 (IntAct) [PMID 17353931]; BIRC3 (BioGRID) [PMID 30948266]; BMAL1 (BioGRID) [PMID 29871923]; BRCA1 (BioGRID) [PMID 26831064]; BZW1 (BioGRID) [PMID 35831314]; C9orf78 (BioGRID) [PMID 35241646]; CAD (BioGRID) [PMID 22939629, 35831314]; CAPN3 (IntAct/BioGRID) [PMID 23414517]; CCDC74A (BioGRID) [PMID 33961781]; CCDC74B (IntAct/BioGRID) [PMID 26186194, 28514442, 33961781]; CCDC8 (BioGRID) [PMID 24711643]; CCDC92 (IntAct/BioGRID) [PMID 28514442, 33961781]; CCNF (BioGRID) [PMID 33729478, 36114006]; CD274 (BioGRID) [PMID 36376293]; CD40 (IntAct) [PMID 17353931]; CDC5L (IntAct/BioGRID) [PMID 20467437]; CDK11A (IntAct/BioGRID) [PMID 23602568]; CDK20 (IntAct/BioGRID) [PMID 23602568]; CFTR (IntAct/BioGRID) [PMID 26618866, 36012204]; CILK1 (IntAct/BioGRID) [PMID 23602568]; CLTA (BioGRID) [PMID 34079125].
PSMD1 interacts with CNOT9 (BioGRID) [PMID 29395067]; COPS2 (IntAct) [PMID 19214193]; COPS3 (IntAct) [PMID 19214193]; COPS4 (IntAct) [PMID 19214193]; COPS5 (IntAct) [PMID 19214193]; COPS6 (IntAct) [PMID 19214193]; COPS7A (IntAct) [PMID 19214193]; COPS8 (IntAct) [PMID 19214193]; COPZ1 (BioGRID) [PMID 35271311]; CRY2 (BioGRID) [PMID 25756610]; CTNNB1 (BioGRID) [PMID 27684187, 34079125]; CUL3 (IntAct/BioGRID) [PMID 21145461, 35563538]; CUL4B (BioGRID) [PMID 30945288]; CYLD (BioGRID) [PMID 27591049]; CYP2C9 (BioGRID) [PMID 34079125]; DCAF11 (BioGRID) [PMID 28446751]; DCTN2 (BioGRID) [PMID 22939629]; DDB1 (IntAct/BioGRID) [PMID 19214193, 35831314]; DDI1 (BioGRID) [PMID 27114451]; DDI2 (BioGRID) [PMID 27114451]; DDX46 (BioGRID) [PMID 35831314]; DERL1 (BioGRID) [PMID 28137758]; DHFR2 (BioGRID) [PMID 34079125]; DIRAS3 (BioGRID) [PMID 34079125]; DISC1 (IntAct) [PMID 31413325].
PSMD1 interacts with DUSP1 (BioGRID) [PMID 28675297]; DUSP15 (IntAct/BioGRID) [PMID 28330616]; DUSP4 (BioGRID) [PMID 28675297]; DYNC1I2 (BioGRID) [PMID 35831314]; ECD (BioGRID) [PMID 22939629]; ECHS1 (BioGRID) [PMID 28878358]; ECPAS (BioGRID) [PMID 20682791, 26344197, 35271311]; ECT2 (BioGRID) [PMID 31586073]; EDEM3 (BioGRID) [PMID 28366632]; EEF1A1 (BioGRID) [PMID 26344197]; EEF1A2 (BioGRID) [PMID 26344197]; EFTUD2 (BioGRID) [PMID 28515276]; EGFR (BioGRID) [PMID 24797263]; EGLN3 (BioGRID) [PMID 26972000]; EIF3I (BioGRID) [PMID 35831314]; EIF4G1 (BioGRID) [PMID 35831314]; EIF6 (BioGRID) [PMID 34079125]; EMC1 (BioGRID) [PMID 27342126]; EMC2 (BioGRID) [PMID 27342126]; EP300 (BioGRID) [PMID 33742100]; EPAS1 (BioGRID) [PMID 23275444]; ERCC6 (BioGRID) [PMID 29225035]; ERCC8 (BioGRID) [PMID 29225035]; ESR1 (IntAct/BioGRID) [PMID 20348541, 25604459]; ESR2 (IntAct/BioGRID) [PMID 21182203, 25604459, 29509190].
PSMD1 interacts with EXOSC10 (BioGRID) [PMID 29395067]; EYA3 (BioGRID) [PMID 28675297]; EZH2 (BioGRID) [PMID 36517590]; FANCD2 (BioGRID) [PMID 31180492]; FBXO7 (BioGRID) [PMID 27503909]; FGD5 (BioGRID) [PMID 33762435]; FKBP8 (BioGRID) [PMID 17573772]; FZR1 (BioGRID) [PMID 33306668]; GABARAPL2 (IntAct) [PMID 17353931]; GAPVD1 (BioGRID) [PMID 35831314]; GJD3 (BioGRID) [PMID 34079125]; GLI2 (IntAct/BioGRID) [PMID 35140242]; GNS (BioGRID) [PMID 35831314]; GOLGA2 (BioGRID) [PMID 34079125]; GOLGA3 (BioGRID) [PMID 35831314]; GOLGA4 (BioGRID) [PMID 35831314]; GPI (BioGRID) [PMID 35271311]; GSK3A (IntAct/BioGRID) [PMID 23602568]; GSK3B (BioGRID) [PMID 30711629]; H1-3 (BioGRID) [PMID 35831314]; HAPSTR1 (BioGRID) [PMID 35776542]; HDAC1 (BioGRID) [PMID 35831314]; HDAC5 (BioGRID) [PMID 21081666]; HDAC6 (BioGRID) [PMID 23703321]; HERC2 (BioGRID) [PMID 25476789].
PSMD1 interacts with HEXIM1 (BioGRID) [PMID 29845934]; HLA-B (IntAct/BioGRID) [PMID 17353931]; HLA-DRB3 (BioGRID) [PMID 33961781]; HNF4A (BIND) [PMID 14988562]; HNRNPA1 (BioGRID) [PMID 35831314]; HNRNPF (BioGRID) [PMID 35831314]; HNRNPL (BioGRID) [PMID 28611215]; HNRNPUL2 (BioGRID) [PMID 35831314]; HSD17B10 (IntAct/BioGRID) [PMID 29128334]; HSF1 (BioGRID) [PMID 36339263]; HSP90AA1 (BioGRID) [PMID 16263121]; HSP90AB1 (IntAct/BioGRID) [PMID 16263121]; HSPA5 (BioGRID) [PMID 22939629, 35831314]; HSPA8 (BioGRID) [PMID 35831314]; HSPB1 (IntAct/BioGRID) [PMID 25277244]; HSPH1 (BioGRID) [PMID 35831314]; HTT (IntAct/BioGRID) [PMID 25959826]; HUWE1 (IntAct/BioGRID) [PMID 19214193, 25147182]; IKBKE (IntAct) [PMID 17353931]; IMPDH2 (BioGRID) [PMID 34079125]; IQGAP1 (BioGRID) [PMID 35831314]; ISG15 (BioGRID) [PMID 34599178]; JUN (IntAct) [PMID 25609649]; KCNJ2 (IntAct) [PMID 32541000]; KCNK3 (IntAct) [PMID 36012204].
PSMD1 interacts with KDM1A (BioGRID) [PMID 34709266]; KIF23 (BioGRID) [PMID 31586073]; KIF5B (BioGRID) [PMID 35831314]; KLC1 (BioGRID) [PMID 35831314]; KLC2 (BioGRID) [PMID 35831314]; KLF15 (IntAct/BioGRID) [PMID 35140242]; KLF16 (IntAct/BioGRID) [PMID 35140242]; KLF8 (IntAct/BioGRID) [PMID 35140242]; KRT17 (BioGRID) [PMID 29859926]; KRT18 (BioGRID) [PMID 34079125]; L1TD1 (IntAct) [PMID 25702638]; LARP7 (BioGRID) [PMID 29845934]; LIMA1 (BioGRID) [PMID 35831314]; LMAN1 (BioGRID) [PMID 34079125]; LMBR1L (BioGRID) [PMID 31073040]; LOXL2 (BioGRID) [PMID 31409639]; LRPPRC (BioGRID) [PMID 35831314]; LRRK2 (IntAct) [PMID 31046837]; MAF (BioGRID) [PMID 32842143]; MAGEA3 (BioGRID) [PMID 31267705]; MAP4 (BioGRID) [PMID 35831314]; MAPK6 (IntAct/BioGRID) [PMID 26972000]; MAPT (IntAct) [PMID 26269332, 35063084]; MARCHF5 (BioGRID) [PMID 34964862]; MBD3 (BioGRID) [PMID 35831314].
PSMD1 interacts with MBD4 (IntAct/BioGRID) [PMID 30021884]; MDM2 (BioGRID) [PMID 20479273]; MEPCE (BioGRID) [PMID 29845934]; METTL14 (BioGRID) [PMID 36597993]; MFN2 (BioGRID) [PMID 32877691]; MMGT1 (BioGRID) [PMID 27342126]; MOB3C (BioGRID) [PMID 37536630]; MOV10 (BioGRID) [PMID 22658674]; MSX2 (BioGRID) [PMID 35356984]; MTM1 (BioGRID) [PMID 28675297]; MYC (BioGRID) [PMID 29467282]; MYH9 (BioGRID) [PMID 35831314]; NCAPD2 (BioGRID) [PMID 35831314]; NCAPG (BioGRID) [PMID 35831314]; NCAPH (BioGRID) [PMID 35831314]; NFX1 (BioGRID) [PMID 31059266]; NPM1 (BioGRID) [PMID 23402259]; NRBP1 (BioGRID) [PMID 35831314]; NRIP1 (IntAct) [PMID 35914814]; NTRK1 (BioGRID) [PMID 25921289]; NUP107 (BioGRID) [PMID 35831314]; NXF1 (BioGRID) [PMID 22658674]; P2RY6 (IntAct/BioGRID) [PMID 30833792]; PAAF1 (IntAct/BioGRID) [PMID 17353931, 19214193, 35271311, 35831314]; PARD6B (BioGRID) [PMID 35831314].
PSMD1 interacts with PDCD4 (BioGRID) [PMID 35831314]; PDS5A (BioGRID) [PMID 31010829]; PHF21A (BioGRID) [PMID 34709266]; PIH1D1 (BioGRID) [PMID 28515276]; PINK1 (BioGRID) [PMID 21151955, 35192838]; PLEKHA4 (BioGRID) [PMID 31091453]; POLR1E (BioGRID) [PMID 34079125]; PPARG (IntAct) [PMID 20195357]; PPFIA1 (BioGRID) [PMID 22863883]; PPP2CA (BioGRID) [PMID 22939629]; PPP2R1A (BioGRID) [PMID 35831314]; PPP2R2A (BioGRID) [PMID 35831314]; PPP6R3 (BioGRID) [PMID 35831314]; PRC1 (BioGRID) [PMID 31586073]; PRKAB1 (IntAct) [PMID 17353931]; PRKCI (BioGRID) [PMID 35831314]; PRKCZ (BioGRID) [PMID 29491746]; PRKN (BioGRID) [PMID 23503661, 35256949, 35509820]; PRMT5 (BioGRID) [PMID 35831314]; PRNP (BioGRID) [PMID 36543142]; PSMA1 (IntAct/BioGRID) [PMID 19490896, 22939629, 26344197, 29636472, 30479383, 35271311 and 1 more]; PSMA2 (IntAct/BioGRID) [PMID 19193609, 22939629, 26344197, 29636472, 30479383, 33961781 and 2 more]; PSMA3 (IntAct/BioGRID) [PMID 22079093, 22939629, 26344197, 29636472, 30479383, 35271311 and 1 more]; PSMA4 (IntAct/BioGRID) [PMID 22939629, 26344197, 29636472, 30479383, 35271311, 35831314]; PSMA5 (IntAct/BioGRID) [PMID 22939629, 26344197, 29636472, 30479383, 35271311, 35831314].
PSMD1 interacts with PSMA6 (IntAct/BioGRID) [PMID 19781552, 22939629, 26344197, 29636472, 30479383, 35271311 and 1 more]; PSMA7 (IntAct/BioGRID) [PMID 15221960, 19214193, 22939629, 26344197, 29636472, 30479383 and 2 more]; PSMA8 (BioGRID) [PMID 26344197]; PSMB1 (IntAct/BioGRID) [PMID 22939629, 26344197, 28514442, 29636472, 30479383, 35271311 and 1 more]; PSMB2 (IntAct/BioGRID) [PMID 22939629, 26344197, 29636472, 30479383, 32723828, 35271311 and 1 more]; PSMB3 (IntAct/BioGRID) [PMID 22939629, 26344197, 28514442, 29636472, 30479383, 33961781 and 2 more]; PSMB4 (IntAct/BioGRID) [PMID 22939629, 26344197, 29636472, 30479383, 35271311, 35831314]; PSMB5 (IntAct/BioGRID) [PMID 22939629, 26344197, 29636472, 30479383, 35271311, 35831314]; PSMB6 (IntAct/BioGRID) [PMID 22939629, 26344197, 29636472, 30479383, 35271311, 35831314]; PSMB7 (IntAct/BioGRID) [PMID 20723761, 22939629, 26344197, 29636472, 30479383, 35271311 and 1 more]; PSMB8 (BioGRID) [PMID 26344197, 35831314]; PSMB9 (IntAct/BioGRID) [PMID 26186194, 28514442, 33961781]; PSMC1 (IntAct/BioGRID) [PMID 19214193, 19490896, 19589775, 22863883, 22939629, 26344197 and 8 more]; PSMC2 (IntAct/BioGRID) [PMID 19214193, 19490896, 19589775, 21767633, 22863883, 22939629 and 7 more]; PSMC3 (IntAct/BioGRID) [PMID 19214193, 19490896, 22275368, 22863883, 22939629, 26186194 and 7 more]; PSMC4 (IntAct/BioGRID) [PMID 17353931, 19214193, 19490896, 22275368, 22863883, 22939629 and 9 more]; PSMC5 (IntAct/BioGRID) [PMID 11361004, 15831487, 18922472, 19214193, 19490896, 22275368 and 10 more]; PSMC6 (IntAct/BioGRID) [PMID 19490896, 22863883, 22939629, 26344197, 29636472, 30479383 and 2 more]; PSMD10 (IntAct/BioGRID) [PMID 17353931, 19214193, 19490896, 22939629, 33961781, 35271311 and 1 more]; PSMD11 (IntAct/BioGRID) [PMID 19214193, 22863883, 22939629, 26344197, 27342858, 29636472 and 3 more]; PSMD12 (IntAct/BioGRID) [PMID 19214193, 22863883, 22939629, 26344197, 27342858, 28514442 and 5 more]; PSMD13 (IntAct/BioGRID) [PMID 17353931, 22863883, 22939629, 26344197, 27342858, 29636472 and 4 more]; PSMD14 (IntAct/BioGRID) [PMID 17323924, 19214193, 19615732, 22863883, 22939629, 24743594 and 13 more]; PSMD2 (IntAct/BioGRID) [PMID 19214193, 19490896, 22863883, 22939629, 26344197, 27342858 and 6 more]; PSMD3 (IntAct/BioGRID) [PMID 19214193, 22863883, 22939629, 26344197, 27342858, 28292943 and 5 more].
PSMD1 interacts with PSMD4 (IntAct/BioGRID) [PMID 16990800, 19781552, 22863883, 22939629, 26344197, 27114451 and 6 more]; PSMD5 (IntAct/BioGRID) [PMID 19214193, 19490896, 19589775, 22939629, 28514442, 33961781 and 1 more]; PSMD6 (IntAct/BioGRID) [PMID 17353931, 19214193, 22863883, 22939629, 26344197, 27342858 and 4 more]; PSMD7 (IntAct/BioGRID) [PMID 19214193, 19490896, 19615732, 22863883, 22939629, 26186194 and 9 more]; PSMD8 (IntAct/BioGRID) [PMID 22863883, 22939629, 26344197, 27342858, 29636472, 30479383 and 1 more]; PSMD9 (BioGRID) [PMID 26344197, 33961781, 35271311, 35831314]; PSME1 (BioGRID) [PMID 22939629, 35271311, 35831314]; PSME2 (BioGRID) [PMID 22939629, 35831314]; PSME3 (BioGRID) [PMID 22939629]; PSME4 (BioGRID) [PMID 35271311]; PSMF1 (BioGRID) [PMID 35271311]; PSMG1 (BioGRID) [PMID 35271311]; PSMG3 (BioGRID) [PMID 35271311]; PTCH1 (BioGRID) [PMID 26885983]; PTGS2 (BioGRID) [PMID 17429597]; PTP4A1 (IntAct/BioGRID) [PMID 28330616]; PTPN2 (IntAct/BioGRID) [PMID 27880917, 28675297]; PTPN6 (IntAct/BioGRID) [PMID 28330616]; PTPRM (BioGRID) [PMID 28675297]; PTPRO (BioGRID) [PMID 28675297]; PTPRS (BioGRID) [PMID 28675297]; PTPRU (BioGRID) [PMID 28675297]; PURB (BioGRID) [PMID 35831314]; PXMP2 (BioGRID) [PMID 34079125]; RAC2 (BioGRID) [PMID 31871319].
PSMD1 interacts with RACGAP1 (BioGRID) [PMID 26344197]; RAD23A (IntAct/BioGRID) [PMID 16712842, 19013454, 26296656, 26344197]; RAD23B (IntAct/BioGRID) [PMID 16712842, 22939629, 26344197, 27114451]; RANBP2 (BioGRID) [PMID 9733766]; RARA (BioGRID) [PMID 23402259]; RBBP7 (BioGRID) [PMID 35831314]; RBM12 (BioGRID) [PMID 22939629]; RBM39 (BioGRID) [PMID 28302793]; RCOR1 (BioGRID) [PMID 34709266]; RECQL4 (BioGRID) [PMID 29229926]; RHOA (BioGRID) [PMID 31871319]; RHOB (BioGRID) [PMID 31871319]; RHOBTB1 (BioGRID) [PMID 31871319]; RHOBTB2 (BioGRID) [PMID 31871319]; RHOD (BioGRID) [PMID 31871319]; RHOH (BioGRID) [PMID 31871319]; RHOJ (BioGRID) [PMID 31871319]; RHOV (BioGRID) [PMID 31871319]; RITA1 (BioGRID) [PMID 35701858]; RMND5A (BioGRID) [PMID 29911972]; RND1 (BioGRID) [PMID 31871319]; RND2 (BioGRID) [PMID 31871319]; RND3 (BioGRID) [PMID 31871319]; RNF11 (BioGRID) [PMID 23751493]; RNF20 (IntAct) [PMID 19214193].
PSMD1 interacts with RNF4 (BioGRID) [PMID 29180619]; RNH1 (BioGRID) [PMID 35831314]; RO60 (BioGRID) [PMID 35831314]; RPS12 (BioGRID) [PMID 22863883]; RPS15A (BioGRID) [PMID 22863883]; RPS20 (BioGRID) [PMID 34079125]; RPS21 (BioGRID) [PMID 22863883]; RPS24 (BioGRID) [PMID 34079125]; RPS27A (BioGRID) [PMID 35271311]; RPS28 (BioGRID) [PMID 22863883]; RPS8 (BioGRID) [PMID 22863883]; RUVBL1 (BioGRID) [PMID 35831314]; RUVBL2 (BioGRID) [PMID 35831314]; SART1 (BioGRID) [PMID 35831314]; SDHA (BioGRID) [PMID 22939629]; SEC24A (BioGRID) [PMID 22939629]; SEC24C (BioGRID) [PMID 22939629]; SEM1 (IntAct/BioGRID) [PMID 15610744, 16239144, 18775730, 27342858, 30479383, 35271311]; SF3A1 (BioGRID) [PMID 22939629]; SFSWAP (BioGRID) [PMID 35831314]; SIRT7 (BioGRID) [PMID 22586326]; SLC16A11 (IntAct) [PMID 28666119]; SLC4A1AP (BioGRID) [PMID 35831314]; SMAD1 (BIND/IntAct/BioGRID) [PMID 15231748]; SMC2 (BioGRID) [PMID 35831314].
PSMD1 interacts with SMC3 (BioGRID) [PMID 31010829]; SMC4 (BioGRID) [PMID 35831314]; SMG7 (BioGRID) [PMID 29395067]; SNAI1 (BioGRID) [PMID 29331416]; SNAI2 (BioGRID) [PMID 23851495]; SNW1 (IntAct/BioGRID) [PMID 20467437]; SPAG9 (BioGRID) [PMID 35831314]; STAG2 (BioGRID) [PMID 31010829]; STAU1 (BioGRID) [PMID 30948266]; STIL (BioGRID) [PMID 34079125]; STIP1 (BioGRID) [PMID 33239621]; STUB1 (BioGRID) [PMID 16207813, 32723828]; SWSAP1 (IntAct) [PMID 31665741]; SYMPK (BioGRID) [PMID 29395067]; SYVN1 (IntAct/BioGRID) [PMID 22119785]; TAL1 (IntAct/BioGRID) [PMID 35140242]; TARDBP (BioGRID) [PMID 35271311]; TEX101 (IntAct/BioGRID) [PMID 30097533]; TFE3 (IntAct) [PMID 17353931]; TGM2 (BioGRID) [PMID 35831314]; TIPARP (BioGRID) [PMID 35439318]; TMEM31 (BioGRID) [PMID 33961781]; TMEM67 (IntAct/BioGRID) [PMID 26638075]; TNFRSF10D (IntAct) [PMID 17353931]; TNIK (IntAct) [PMID 17353931].
PSMD1 interacts with TNKS1BP1 (BioGRID) [PMID 35831314]; TP53 (BioGRID) [PMID 32807901]; TPM3 (BioGRID) [PMID 35831314]; TPM4 (BioGRID) [PMID 22939629]; TRAF6 (IntAct/DIP/BioGRID) [PMID 14743216]; TRIM11 (BioGRID) [PMID 29581427]; TRIM14 (BioGRID) [PMID 29053956]; TRIM25 (BioGRID) [PMID 29117863]; TRIM33 (BioGRID) [PMID 36261009]; TRIM67 (BioGRID) [PMID 36215168]; TUBA1A (BioGRID) [PMID 22939629]; TUBA1B (BioGRID) [PMID 22939629]; TUBA4A (BioGRID) [PMID 22939629, 26344197]; TXNL1 (BioGRID) [PMID 22863883]; U2AF2 (BioGRID) [PMID 35831314]; UBA2 (BioGRID) [PMID 35831314]; UBB (IntAct) [PMID 30479383]; UBC (IntAct/BioGRID) [PMID 18497817, 18497827, 24743594, 28190767, 31064842, 33141564]; UBE2M (BioGRID) [PMID 28581483]; UBE3A (BioGRID) [PMID 22645313, 29426014, 30257870]; UBE3C (BioGRID) [PMID 35271311]; UBLCP1 (IntAct/BioGRID) [PMID 27880917, 28539385]; UBQLN1 (BioGRID) [PMID 27114451]; UBQLN2 (BioGRID) [PMID 27114451]; UBQLN4 (BioGRID) [PMID 29666234].
PSMD1 interacts with UCHL5 (IntAct/BioGRID) [PMID 18922472, 19615732, 22863883, 26186194, 26344197, 28514442 and 3 more]; UFL1 (BioGRID) [PMID 32807901]; USP11 (BioGRID) [PMID 33567341]; USP14 (IntAct/BioGRID) [PMID 19615732, 26344197, 29581427, 30425250, 31740976, 31901637]; USP15 (BioGRID) [PMID 28276505]; USP9Y (IntAct) [PMID 19214193]; VAT1 (BioGRID) [PMID 35831314]; VCP (BioGRID) [PMID 29540532, 35831314]; VIM (BioGRID) [PMID 35831314]; VIRMA (BioGRID) [PMID 29507755]; VTA1 (BioGRID) [PMID 35831314]; WASF2 (BioGRID) [PMID 35831314]; WDR5 (BioGRID) [PMID 35831314]; WEE2-AS1 (BioGRID) [PMID 36168628]; WWOX (BioGRID) [PMID 30619736]; YWHAG (BioGRID) [PMID 35831314]; YWHAQ (BioGRID) [PMID 35831314]; YWHAZ (IntAct) [PMID 15161933]; ZFAND1 (BioGRID) [PMID 29804830]; ZFAND2A (BioGRID) [PMID 33961781]; ZNF24 (BioGRID) [PMID 26344197]; ZNF598 (BioGRID) [PMID 28685749]; ZRANB1 (BioGRID) [PMID 35944360].
PSMD1 is in a complex with ADRM1 (IntAct) [PMID 14681455, 19489727, 29636472]; PSMA1 (IntAct/CORUM) [PMID 11676531, 14681455, 19489727, 29636472]; PSMA2 (IntAct/CORUM) [PMID 11676531, 14681455, 19489727, 29636472]; PSMA3 (IntAct/CORUM) [PMID 11676531, 14681455, 19489727, 29636472]; PSMA4 (IntAct/CORUM) [PMID 11676531, 14681455, 19489727, 29636472]; PSMA5 (IntAct/CORUM) [PMID 11676531, 14681455, 19489727, 29636472]; PSMA6 (IntAct/CORUM) [PMID 11676531, 14681455, 19489727, 29636472]; PSMA7 (IntAct/CORUM) [PMID 11676531, 14681455, 19489727, 29636472]; PSMB1 (IntAct/CORUM) [PMID 11676531, 14681455, 19489727, 29636472]; PSMB2 (IntAct/CORUM) [PMID 11676531, 14681455, 19489727, 29636472]; PSMB3 (IntAct/CORUM) [PMID 11676531, 14681455, 19489727, 29636472]; PSMB4 (IntAct/CORUM) [PMID 11676531, 14681455, 19489727, 29636472]; PSMB5 (IntAct/CORUM) [PMID 11676531, 14681455, 19489727, 29636472]; PSMB6 (IntAct/CORUM) [PMID 11676531, 14681455, 19489727, 29636472]; PSMB7 (IntAct/CORUM) [PMID 11676531, 14681455, 19489727, 29636472]; PSMC1 (IntAct/CORUM) [PMID 9148964, 11676531, 14681455, 19489727, 29636472]; PSMC2 (IntAct/CORUM) [PMID 9148964, 11676531, 14681455, 19489727, 29636472]; PSMC3 (IntAct/CORUM) [PMID 9148964, 11676531, 14681455, 19489727, 29636472]; PSMC4 (IntAct/CORUM) [PMID 9148964, 11676531, 14681455, 19489727, 29636472]; PSMC5 (IntAct/CORUM) [PMID 9148964, 11676531, 14681455, 19489727, 29636472]; PSMC6 (IntAct/CORUM) [PMID 9148964, 11676531, 14681455, 19489727, 29636472]; PSMD10 (CORUM) [PMID 9148964, 11676531]; PSMD11 (IntAct/CORUM) [PMID 9148964, 11676531, 14681455, 19489727, 29636472]; PSMD12 (IntAct/CORUM) [PMID 9148964, 11676531, 14681455, 19489727, 29636472]; PSMD13 (IntAct/CORUM) [PMID 9148964, 11676531, 14681455, 19489727, 29636472].
PSMD1 is in a complex with PSMD14 (IntAct/CORUM) [PMID 9148964, 11676531, 14681455, 19489727, 29636472]; PSMD2 (IntAct/CORUM) [PMID 9148964, 11676531, 14681455, 19489727, 29636472]; PSMD3 (IntAct/CORUM) [PMID 9148964, 11676531, 14681455, 19489727, 29636472]; PSMD4 (IntAct/CORUM) [PMID 9148964, 11676531, 14681455, 19489727, 29636472]; PSMD5 (CORUM) [PMID 9148964, 11676531]; PSMD6 (IntAct/CORUM) [PMID 9148964, 11676531, 14681455, 19489727, 29636472]; PSMD7 (IntAct/CORUM) [PMID 9148964, 11676531, 14681455, 19489727, 29636472]; PSMD8 (IntAct/CORUM) [PMID 9148964, 11676531, 14681455, 19489727, 29636472]; PSMD9 (CORUM) [PMID 9148964, 11676531]; PSME1 (CORUM) [PMID 11676531]; PSME2 (CORUM) [PMID 11676531]; SEM1 (IntAct) [PMID 14681455, 19489727, 29636472].